Organism: Homo sapiens
Source: GenCC gene-disease validity submissions

Genes (1):
- NUP214 (nucleoporin 214): limited (autosomal recessive, Ambry Genetics); strong (autosomal recessive, Labcorp Genetics (formerly Invitae)) PMID:29483668 PMID:30758658; strong (autosomal recessive, G2P) PMID:31178128; strong (autosomal recessive, PanelApp Australia) PMID:31178128

Disease: encephalopathy, acute, infection-induced, susceptibility to, 9
Identifier: MONDO:0032742
